Organism: Homo sapiens
Source: Harmonizome dataset HMDB Metabolites of Enzymes
Set type: metabolite
Association: protein-metabolite associations by manual literature curation
Measurement: association by literature curation

Genes (34):
APOA1 APOA4 APOA5 APOB APOC3 APOE CD36 CEL CES1 CETP CPT1A CPT1B CPT2 DGAT1 DGAT2 LIPA LIPC LIPE LIPF LIPG LPL MGLL MOGAT1 MOGAT2 MOGAT3
MTTP P4HB PLB1 PNLIP PNLIPRP1 PNLIPRP2 PNPLA3 PNPLA4 SLC27A1

Set: TG(22:5(7Z,10Z,13Z,16Z,19Z)/22:5(7Z,10Z,13Z,16Z,19Z)/o-18:0)
Link: http://www.hmdb.ca/metabolites/HMDB55887
